microRNA set: response to manganese ion
Species: Mus musculus
Database: miEAA, miRPathDB GO Biological process mature

microRNAs (1):
- mmu-miR-1960
